severe combined immunodeficiency 105
Xenopus tropicalis, Alliance of Genome Resources disease annotations

A severe combined immunodeficiency that is characterized by onset of recurrent infections in early infancy and that has material basis in homozygous or compound heterozygous mutation in the PTPRC gene on chromosome 1q31.

Identifier: DOID:0061074
Synonyms: IMD105; IMMUNODEFICIENCY 105
Parent terms: is a autosomal recessive disease; is a severe combined immunodeficiency
Evidence codes: IEA electronic annotation

Associated genes (1):
- ptprc (protein tyrosine phosphatase, receptor type C): implicated via orthology, IEA based on PTPRC (Hsa)
